Organism: Mus musculus
Source: Mouse Genome Informatics, Mammalian Phenotype annotations of single-gene genotypes

Genes whose perturbation gives this phenotype (2):
- Efnb2 (ephrin B2): Efnb2<tm1Henk>/Efnb2<+> PMID:17158005
- Slc26a4 (solute carrier family 26, member 4): Slc26a4<tm1Egr>/Slc26a4<tm1Egr> PMID:17200157

Phenotype: abnormal vestibular endolymph physiology
change in the normal production (volume) or ionic homeostasis of the fluid contained within the vestibule of the inner ear; unlike cochlear endolymph this fluid does not have a high potential
Identifier: MP:0006389
Parent terms: is a abnormal endolymph physiology
Child terms with annotated genes: abnormal vestibular endolymph ionic homeostasis (2)
